GO term: negative regulation of DNA damage response, signal transduction by p53 class mediator
Species: Caenorhabditis elegans
Database: Gene Ontology annotations
Description: Any process that stops, prevents, or reduces the frequency, rate or extent of the cascade of processes induced by the cell cycle regulator phosphoprotein p53, or an equivalent protein, in response to the detection of DNA damage.
Identifier: GO:0043518
Synonyms: down regulation of DNA damage response, signal transduction by p53 class mediator; down-regulation of DNA damage response, signal transduction by p53 class mediator; downregulation of DNA damage response, signal transduction by p53 class mediator; negative regulation of p53 induced by DNA damage response
Parent terms: is a regulation of DNA damage response, signal transduction by p53 class mediator; is a negative regulation of signal transduction by p53 class mediator
Regulates: negatively regulates DNA damage response, signal transduction by p53 class mediator
Aspect: biological process
Evidence codes: IGI genetic interaction; IMP mutant phenotype

Genes annotated directly (10):
- prmt-5 (Protein arginine N-methyltransferase 5): involved in, IGI with cep-1 PMID:19521535
- ula-1 (NEDD8-activating enzyme E1 regulatory subunit): involved in, IMP (occurs in germ cell; causally upstream of negative regulation of apoptotic process) PMID:18340346
- abl-1 (F-actin binding domain-containing protein;Tyrosine-protein kinase;Tyrosine-protein kinase abl-1): involved in, IGI with cep-1 PMID:15273685; IMP PMID:15273685
- skr-1 (Skp1-related protein): involved in, IMP (occurs in germ cell; causally upstream of negative regulation of intrinsic apoptotic signaling pathway in response to DNA damage) PMID:18340346
- fsn-1 (F-box/SPRY domain-containing protein 1): involved in, IMP (occurs in germ cell; has input cep-1; occurs in germ cell; happens during response to ionizing radiation; has input cep-1) PMID:18340346
- cul-1 (Cullin-1): involved in, IMP (occurs in germ cell; causally upstream of negative regulation of apoptotic process) PMID:18340346
- rbx-1 (RING-box protein 1): involved in, IMP (occurs in germ cell; causally upstream of negative regulation of intrinsic apoptotic signaling pathway in response to DNA damage) PMID:18340346
- ned-8 (Ubiquitin-like protein NEDD8): involved in, IMP (occurs in germ cell; causally upstream of negative regulation of gene expression; causally upstream of negative regulation of apoptotic process; has input cep-1) PMID:18340346
- ubc-12 (NEDD8-conjugating enzyme ubc-12): involved in, IMP (occurs in germ cell) PMID:18340346
- rfl-1 (NEDD8-activating enzyme E1 catalytic subunit): involved in, IMP (occurs in germ cell) PMID:18340346
